Organism: Homo sapiens
Source: miEAA, miRPathDB GO Biological process mature

microRNAs (13):
- hsa-miR-200a-3p
- hsa-miR-29b-3p
- hsa-miR-744-5p
- hsa-miR-4667-5p
- hsa-miR-8089
- hsa-miR-206
- hsa-miR-203a-3p
- hsa-miR-488-5p
- hsa-miR-138-5p
- hsa-miR-4700-5p
- hsa-miR-574-3p
- hsa-miR-199a-5p
- hsa-miR-148b-3p

microRNA set: regulation of morphogenesis of a branching structure
